Organism: Homo sapiens
Source: Harmonizome dataset GeneSigDB Published Gene Signatures
Set type: PubMedID
Association: gene-PubMedID associations by PubMedID of publication reporting gene signature
Measurement: association by data aggregation

Genes (47):
- ELF3 (E74 like ETS transcription factor 3)
- PREB (prolactin regulatory element binding)
- PDIA4 (protein disulfide isomerase family A member 4)
- B3GNT6 (UDP-GlcNAc:betaGal beta-1,3-N-acetylglucosaminyltransferase 6)
- PIGA (phosphatidylinositol glycan anchor biosynthesis class A)
- OCLN (occludin)
- NEU1 (neuraminidase 1)
- PPIB (peptidylprolyl isomerase B)
- NDUFB3 (NADH:ubiquinone oxidoreductase subunit B3)
- TFRC (transferrin receptor)
- DNAJC3 (DnaJ heat shock protein family (Hsp40) member C3)
- GFAP (glial fibrillary acidic protein)
- KIF5C (kinesin family member 5C)
- DNAJB11 (DnaJ heat shock protein family (Hsp40) member B11)
- ASNS (asparagine synthetase (glutamine-hydrolyzing))
- EIF2AK3 (eukaryotic translation initiation factor 2 alpha kinase 3)
- ART3 (ADP-ribosyltransferase 3 (inactive))
- PYCR1 (pyrroline-5-carboxylate reductase 1)
- TXNIP (thioredoxin interacting protein)
- KDELR2 (KDEL endoplasmic reticulum protein retention receptor 2)
- PCK2 (phosphoenolpyruvate carboxykinase 2, mitochondrial)
- CANX (calnexin)
- TRPS1 (transcriptional repressor GATA binding 1)
- BMAL1 (basic helix-loop-helix ARNT like 1)
- GSDME (gasdermin E)
- PRKCZ (protein kinase C zeta)
- CBR3 (carbonyl reductase 3)
- PRAME (PRAME nuclear receptor transcriptional regulator)
- SARS1 (seryl-tRNA synthetase 1)
- TXNRD1 (thioredoxin reductase 1)
- CDT1 (chromatin licensing and DNA replication factor 1)
- GOT1 (glutamic-oxaloacetic transaminase 1)
- PPEF2 (protein phosphatase with EF-hand domain 2)
- ZAP70 (zeta chain of T cell receptor associated protein kinase 70)
- PDIA6 (protein disulfide isomerase family A member 6)
- CALR (calreticulin)
- CLGN (calmegin)
- SEMG1 (semenogelin 1)
- GABARAPL3 (GABA type A receptor associated protein like 3 (pseudogene))
- FKBP2 (FKBP prolyl isomerase 2)
- SLC3A2 (solute carrier family 3 member 2)
- KCNF1 (potassium voltage-gated channel modifier subfamily F member 1)
- RRM2 (ribonucleotide reductase regulatory subunit M2)
- ANLN (anillin, actin binding protein)
- GFPT1 (glutamine--fructose-6-phosphate transaminase 1)
- FUT1 (fucosyltransferase 1 (H blood group))
- RELB (RELB proto-oncogene, NF-kB subunit)

Set: 17409444-Table1
Study: PMID:17409444
Link: http://genesigdb.org/genesigdb/signaturedetail.jsp?signatureId=17409444-Table1
